Compound: CARNOSIC ACID
Species: Homo sapiens
Database: DGIdb

Targets (5):
- HPGD (15-hydroxyprostaglandin dehydrogenase): DTC
- ALDH1A1 (aldehyde dehydrogenase 1 family member A1): DTC
- MAPT (microtubule associated protein tau): DTC
- VDR (vitamin D receptor): DTC
- EHMT2 (euchromatic histone lysine methyltransferase 2): DTC
